Organism: Rattus norvegicus
Source: Rat Genome Database disease ontology annotations
Evidence codes: ISO sequence orthology

Genes annotated directly (1):
- Fermt1 (FERM domain containing kindlin 1): ISO PMID:12668616

Further genes annotated to more specific terms (90):
Adam17, Alb, Anxa1, Apcs, Bclaf1, C1qa, C1qc, Catsperq, Cav1, Ccl26, Cd151, Cd40, Cd40lg, Cd8a, Celf2, Cfhr1, Cfp, Clu, Col17a1, Col7a1, Col7a1<em1Jtol>, Cops5, Crp, Csf3, Ctnnb1,
Cul1, Cul4a, Dcun1d2, Derl1, Dsc3, Dsg3, Dsp, Dst, Elmo1, Eln, Ep300, Epn3, Exph5, Fbxo6, Galk1, Gpr33-ps1, Grip1, Gstm1, Hr, Ifng, Igfbp3, Itga3, Itga6, Itgb4, Klhl24,
Krt14, Krt5, Lama3, Lamb3, Lamc2, Lbp, Lrg1, Lta, Masp2, Mif, Mir18a, Mmp1, Mmp9, Myo6, Nedd4, Nfkbiz, Nos2, Nucb1, Odc1, Orm1, Parp1, Parp10, Pkp1, Plec, Pml,
Pros1, Psmc5, Ptger3, Ptgis, Rb1, Rbx1, Rp1l1, RT1-Bb, RT1-CE13, RT1-CE16, Slc2a1, Tnf, Vcp, Vegfa, Vwf

Disease: vesiculobullous skin disease
A bullous skin disease that is characterized by fluid filled blisters.
Identifier: DOID:2731
Synonyms: Vesicular Skin Disease; Vesicular Skin Diseases; Vesiculobullous Dermatoses; vesiculobullous skin diseases
Parent terms: is a bullous skin disease
Child terms with annotated genes: erythema multiforme (49); atrichia with papular lesions (2); epidermolysis bullosa (33); dermatitis herpetiformis (4); Eosinophilic Pustular Folliculitis (1); Blister (5)
